cellular response to light stimulus
Gallus gallus, Gene Ontology annotations

Any process that results in a change in state or activity of a cell (in terms of movement, secretion, enzyme production, gene expression, etc.) as a result of a light stimulus, electromagnetic radiation of wavelengths classified as infrared, visible or ultraviolet light.

Identifier: GO:0071482
Parent terms: is a response to light stimulus; is a cellular response to radiation
Child terms with annotated genes: G protein-coupled opsin signaling pathway (2); cellular response to UV (48); cellular response to light intensity (1)
Aspect: biological process
Evidence codes: IBA biological aspect of ancestor; IEA electronic annotation

Genes annotated directly (2):
- TRPM1 (transient receptor potential cation channel subfamily M member 1): involved in, IEA
- OPN5 (opsin 5): involved in, IBA; IEA

Genes annotated directly: involved in, IBA (14):
- GPR52 (G protein-coupled receptor 52)
- LOC771085 (pinopsin-like)
- OPN1LW (opsin 1 (cone pigments), long-wave-sensitive (color blindness, protan))
- OPN1MSW (opsin, green sensitive (rhodopsin-like))
- OPN1SW (opsin 1 (cone pigments), short-wave-sensitive (violet cone opsin))
- OPN2SW (blue sensitive cone opsin)
- OPN4 (opsin 4)
- OPN4-1 (photopigment melanopsin-like)
- OPN5L1 (opsin 5-like 1)
- OPN5L2 (opsin 5-like 2)
- OPNP (opsin, pineal)
- RGR (retinal G protein coupled receptor)
- RHO (rhodopsin)
- RRH (retinal pigment epithelium-derived rhodopsin homolog)

Further genes annotated to more specific terms (49):
- A0A8V0ZGA5
- AANAT (aralkylamine N-acetyltransferase)
- ACTR5 (ARP5 actin-related protein 5 homolog)
- AQP1 (aquaporin 1)
- ATR (ATR serine/threonine kinase)
- BAK1 (BCL2 antagonist/killer 1)
- CERS1 (ceramide synthase 1)
- COPS9 (COP9 signalosome subunit 9)
- CRIP1 (cysteine rich protein 1)
- CUL4A (cullin 4A)
- CUL4B (cullin 4B)
- DDB1 (damage specific DNA binding protein 1)
- DDB2 (damage specific DNA binding protein 2)
- DHX36 (DEAH-box helicase 36)
- EIF2S1 (eukaryotic translation initiation factor 2 subunit alpha)
- ERCC4 (ERCC excision repair 4, endonuclease catalytic subunit)
- GNAT2 (G protein subunit alpha transducin 2)
- HYAL1 (hyaluronoglucosaminidase 1)
- HYAL2 (hyaluronidase 2)
- HYAL3 (hyaluronoglucosaminidase 3)
- INO80 (INO80 complex subunit)
- MAPK11 (mitogen-activated protein kinase 11)
- MAPK13 (mitogen-activated protein kinase 13)
- MAPK14 (mitogen-activated protein kinase 14)
- MC1R (melanocortin 1 receptor)
- METTL3 (methyltransferase like 3)
- MMP1 (matrix metallopeptidase 1)
- MMP2 (matrix metallopeptidase 2)
- MMP9 (matrix metallopeptidase 9)
- MYC (v-myc avian myelocytomatosis viral oncogene homolog)
- N4BP1 (NEDD4 binding protein 1)
- NEDD4 (NEDD4 E3 ubiquitin protein ligase)
- NOC2L (NOC2 like nucleolar associated transcriptional repressor)
- PARP1 (poly(ADP-ribose) polymerase 1)
- POLD3 (DNA polymerase delta 3, accessory subunit)
- POLK (DNA polymerase kappa)
- PPID (peptidylprolyl isomerase D)
- PPP1R36 (protein phosphatase 1 regulatory subunit 36)
- PTPRK (protein tyrosine phosphatase, receptor type K)
- RHBDD1 (rhomboid domain containing 1)
- SDE2 (SDE2 telomere maintenance homolog)
- SIRT1 (sirtuin 1)
- SLC24A4 (solute carrier family 24 member 4)
- SMPD1 (sphingomyelin phosphodiesterase 1)
- STK11 (serine/threonine kinase 11)
- TRIAP1 (TP53 regulated inhibitor of apoptosis 1)
- XPA (XPA, DNA damage recognition and repair factor)
- XPC (XPC complex subunit, DNA damage recognition and repair factor)
- YY2 (YY2 transcription factor)
